# Signaling by NOTCH1 t(7;9)(NOTCH1:M1580_K2555) Translocation Mutant

Organism: Homo sapiens
Source: Harmonizome dataset Reactome Pathways
Set type: pathway
Association: protein-pathway associations from curated pathways
Measurement: association by literature curation

Genes (72):
HEY1, NCSTN, DTX4, APH1B, RPS27A, KAT2A, HDAC2, MAML1, MAML2, RBX1, PSEN2, HIF1A, DLK1, HEYL, ADAM10, TLE1, DNER, CDK8, HDAC6, HDAC9, JAG2, ARRB2, HES1, DTX2, HDAC5,
HES5, MYC, NUMB, ARRB1, MAMLD1, CUL1, KAT2B, SNW1, ADAM17, CNTN1, TBL1X, PSENEN, RBPJ, FBXW7, TLE4, DLL4, HDAC4, HDAC7, UBB, MIB2, JAG1, NOTCH1, NEURL1B, MAML3, ITCH,
HDAC10, CREBBP, HDAC8, MIB1, CCNC, HDAC11, NCOR2, SKP1, UBC, HDAC3, DLL1, UBA52, APH1A, NEURL1, NCOR1, TBL1XR1, HDAC1, TLE2, EP300, TLE3, HEY2, DTX1
